Organism: Rattus norvegicus
Source: Gene Ontology annotations
Aspect: cellular component
Evidence codes: IDA direct assay; IEP expression pattern; IMP mutant phenotype; ISO sequence orthology

Genes annotated directly (6):
- Fbxo2 (F-box protein 2): is active in, IDA (part of glutamatergic synapse; part of hippocampal formation) PMID:15809437; IMP (part of glutamatergic synapse; part of hippocampal formation) PMID:15809437
- Magi2 (membrane associated guanylate kinase, WW and PDZ domain containing 2): is active in, IDA (part of GABA-ergic synapse; part of hippocampal formation) PMID:17059560
- Nbea (neurobeachin): is active in, IDA (part of GABA-ergic synapse; part of cerebellum) PMID:11102458; IDA (part of cerebellar Golgi cell to granule cell synapse) PMID:11102458
- Tenm2 (teneurin transmembrane protein 2): is active in, IDA (part of glutamatergic synapse; part of cerebral cortex) PMID:21724987; IEP (part of glutamatergic synapse; part of cerebral cortex) PMID:21724987; IMP (part of glutamatergic synapse; part of cerebral cortex) PMID:21724987
- Farp1 (FERM, ARH/RhoGEF and pleckstrin domain protein 1): is active in, IDA (part of glutamatergic synapse; part of hippocampal formation) PMID:23209303; IEP (part of glutamatergic synapse; part of hippocampal formation) PMID:23209303; IMP (part of glutamatergic synapse; part of hippocampal formation) PMID:23209303
- Ppp1r9b (protein phosphatase 1, regulatory subunit 9B): is active in, IDA (part of glutamatergic synapse; part of hypothalamus) PMID:9275233; IDA (part of glutamatergic synapse; part of hippocampal formation) PMID:9275233

Genes annotated directly: is active in, ISO (6):
C1qa C1qb C1qc Crkl Ctnna2 Vwc2

Further genes annotated to more specific terms (13):
Akap9 Cnksr2 Cyth2 Dgkb Dgki Fgf22 Nptx2 Olfm1 Olfm2 Pde10a Rnf10 Scrib Tiam1

GO term: extrinsic component of postsynaptic membrane
The component of the postsynaptic membrane consisting of gene products and protein complexes that are loosely bound to one of its surfaces, but not integrated into the hydrophobic region.
Identifier: GO:0098890
Parent terms: is a extrinsic component of synaptic membrane; part of postsynaptic membrane
Child terms with annotated genes: extrinsic component of postsynaptic specialization membrane (13)
